VCP (Homo sapiens): relations recorded in curated interaction databases (part 2 of 2)

VCP interacts with NME1 (BioGRID) [PMID 35562734]; NME2 (BioGRID) [PMID 23383273, 35562734]; NME3 (BioGRID) [PMID 29540532]; NMT1 (BioGRID) [PMID 29540532]; NNT (BioGRID) [PMID 31536960]; NOC2L (BioGRID) [PMID 29540532]; NOD2 (BioGRID) [PMID 27812135]; NOL6 (BioGRID) [PMID 29540532]; NONO (BioGRID) [PMID 35562734]; NOS2 (BioGRID) [PMID 23438482]; NPEPPS (BioGRID) [PMID 35562734]; NPLOC4 (IntAct/DIP/BioGRID) [PMID 15371428, 16234241, 17872946, 18586029, 18775313, 20414249 and 23 more]; NPM1 (BioGRID) [PMID 23402259, 31700049, 35562734]; NQO1 (BioGRID) [PMID 35562734]; NSF (BioGRID) [PMID 26344197]; NSFL1C (IntAct/DIP/BioGRID/HPRD) [PMID 12473691, 12810701, 16234241, 16275660, 18656546, 18775313 and 31 more]; NT5DC1 (BioGRID) [PMID 29540532]; NTAQ1 (IntAct/BioGRID) [PMID 25416956, 32296183]; NTRK1 (BioGRID) [PMID 25921289]; NUB1 (BioGRID) [PMID 24019527, 24100225]; NUDC (BioGRID) [PMID 35562734]; NUDT2 (BioGRID) [PMID 29540532]; NUMA1 (BioGRID) [PMID 23383273]; NUP107 (BioGRID) [PMID 23383273]; NUP205 (BioGRID) [PMID 23383273, 29599191].
VCP interacts with NUP214 (BioGRID) [PMID 29540532]; NUP54 (BioGRID) [PMID 23443559]; NUP58 (BioGRID) [PMID 23383273]; NUP62 (BioGRID) [PMID 23383273]; NUPR1 (BioGRID) [PMID 32780723]; OBSL1 (BioGRID) [PMID 24711643]; OLA1 (BioGRID) [PMID 35562734]; ONECUT1 (BIND) [PMID 14988562]; OPTN (IntAct/BioGRID) [PMID 23414517, 31723608]; OS9 (BioGRID) [PMID 23097496, 29599191]; OSGEP (BioGRID) [PMID 29540532]; OTULIN (BioGRID) [PMID 24726323, 31541095]; P2RY6 (IntAct/BioGRID) [PMID 30833792]; P4HA1 (BioGRID) [PMID 31536960]; P4HB (BioGRID) [PMID 26344197, 35562734]; PAAF1 (BioGRID) [PMID 35831314]; PABPC1 (BioGRID) [PMID 35562734]; PACRG (BioGRID) [PMID 14532270]; PALLD (BioGRID) [PMID 35562734]; PARK7 (BioGRID) [PMID 29540532, 35562734]; PARP1 (BioGRID) [PMID 35013556]; PBK (BioGRID) [PMID 19900192]; PCBP1 (BioGRID) [PMID 35562734]; PCBP2 (IntAct/BioGRID) [PMID 30021884, 35562734]; PCDH7 (BioGRID) [PMID 36762613].
VCP interacts with PCNA (BioGRID) [PMID 35562734]; PDCD10 (BioGRID) [PMID 23383273]; PDCD4 (BioGRID) [PMID 23383273]; PDCD6 (BioGRID) [PMID 23383273]; PDCD6IP (BioGRID) [PMID 35562734]; PDHB (BioGRID) [PMID 31536960]; PDIA3 (BioGRID) [PMID 29540532, 35562734]; PDK3 (IntAct/BioGRID) [PMID 26496610]; PDXDC1 (BioGRID) [PMID 23383273]; PDXP (BioGRID) [PMID 29540532]; PER2 (BioGRID) [PMID 35122331]; PEX1 (BioGRID) [PMID 29599191]; PEX19 (BioGRID) [PMID 23457492]; PFAS (BioGRID) [PMID 35562734]; PFN1 (BioGRID) [PMID 35562734, 35831314]; PGK1 (BioGRID) [PMID 35562734]; PGLS (BioGRID) [PMID 29540532]; PGM2 (BioGRID) [PMID 29540532, 35562734]; PGRMC1 (BioGRID) [PMID 35271311]; PHB1 (BioGRID) [PMID 26344197, 35562734]; PHB2 (BioGRID) [PMID 35562734]; PHGDH (IntAct) [PMID 28877994]; PHKG2 (BioGRID) [PMID 23443559]; PIH1D1 (BioGRID) [PMID 28515276]; PIK3C2B (BioGRID) [PMID 23383273].
VCP interacts with PIK3R2 (BioGRID) [PMID 23383273]; PIK3R3 (IntAct/BioGRID) [PMID 25814554]; PINK1 (BioGRID) [PMID 30783609, 31300519]; PKM (BioGRID) [PMID 23383273]; PKN2 (BioGRID) [PMID 23383273, 29540532]; PLAA (IntAct/BioGRID) [PMID 18775313, 19887378, 25416956, 27753622, 29599191, 32296183 and 2 more]; PLBD2 (BioGRID) [PMID 29540532]; PLD3 (BioGRID) [PMID 35007762]; PLEC (BioGRID) [PMID 23383273]; PLEKHA4 (BioGRID) [PMID 31091453]; PLEKHA7 (IntAct) [PMID 28877994]; PLK1 (BioGRID) [PMID 23383273, 32728610]; PLPP3 (BioGRID) [PMID 26549226]; PLRG1 (BioGRID) [PMID 29599191]; PLS3 (BioGRID) [PMID 35562734]; PML (BioGRID) [PMID 31700049]; PNO1 (BioGRID) [PMID 23383273]; PNP (BioGRID) [PMID 35562734]; POFUT1 (BioGRID) [PMID 29599191]; POLR1C (BioGRID) [PMID 29540532]; POLR2A (BioGRID) [PMID 28036256, 29180510]; POLR2B (BioGRID) [PMID 23383273]; POLR2I (BioGRID) [PMID 29540532]; POLR3C (BioGRID) [PMID 23383273]; POMP (IntAct) [PMID 17948026].
VCP interacts with PON2 (BioGRID) [PMID 31536960]; POR (BioGRID) [PMID 31536960, 35562734]; PPARA (IntAct) [PMID 32814053]; PPARG (BioGRID) [PMID 30699358]; PPFIBP1 (BioGRID) [PMID 23443559]; PPIA (BioGRID) [PMID 35562734]; PPIB (BioGRID) [PMID 35562734]; PPM1B (IntAct/BioGRID) [PMID 17353931, 23443559]; PPP1CA (IntAct/BioGRID) [PMID 25593058, 35562734]; PPP1CC (BioGRID) [PMID 17683050, 29599191, 30344098, 34824462]; PPP1R11 (BioGRID) [PMID 29599191, 30344098, 34824462]; PPP1R12A (BioGRID) [PMID 35831314]; PPP1R15B (BioGRID) [PMID 29599191]; PPP1R18 (IntAct/BioGRID) [PMID 26496610]; PPP1R3A (BioGRID) [PMID 33058883]; PPP1R7 (BioGRID) [PMID 29599191, 30344098, 35271311]; PPP2CA (BioGRID/HPRD) [PMID 16306228, 20100830, 23108140]; PPP2CB (BioGRID) [PMID 23383273, 35562734]; PPP2R1A (BioGRID) [PMID 20100830, 23108140, 31536960, 35562734]; PPP2R1B (HPRD) [PMID 16306228]; PPP2R2A (HPRD) [PMID 16306228]; PPP3CA (BioGRID) [PMID 23443559]; PPP6C (BioGRID) [PMID 23383273]; PPT1 (BioGRID) [PMID 25865307, 26217791]; PRC1 (BioGRID) [PMID 31586073].
VCP interacts with PRDX1 (BioGRID) [PMID 35562734]; PRDX2 (BioGRID) [PMID 35562734]; PRDX3 (BioGRID) [PMID 35562734]; PRDX4 (BioGRID) [PMID 35562734]; PRKAA1 (BioGRID) [PMID 16306228]; PRKAG1 (BioGRID) [PMID 23383273]; PRKAR2A (BioGRID) [PMID 23383273]; PRKCD (BioGRID) [PMID 20395553]; PRKCZ (BioGRID) [PMID 29491746]; PRKN (IntAct/BioGRID) [PMID 14532270, 23503661, 25959826, 28514442, 33961781, 35256949 and 1 more]; PRMT1 (BioGRID) [PMID 34728620]; PRMT3 (BioGRID) [PMID 22939629]; PRMT5 (BioGRID) [PMID 22863883, 29540532]; PRNP (IntAct/BioGRID) [PMID 29791485, 36543142]; PRPF19 (BioGRID) [PMID 23443559]; PRPF31 (BioGRID) [PMID 23443559]; PRPF4 (BioGRID) [PMID 23443559]; PRPF8 (BioGRID) [PMID 28515276]; PSAP (IntAct/DIP) [PMID 19570996]; PSAT1 (BioGRID) [PMID 35562734]; PSMA1 (IntAct/BioGRID) [PMID 23393163, 25416956, 32296183, 35831314]; PSMA2 (BioGRID) [PMID 19193609, 22939629, 35831314]; PSMA3 (BioGRID) [PMID 26344197, 35831314]; PSMA4 (BioGRID) [PMID 22939629, 26344197, 31536960, 35562734, 35831314]; PSMA5 (BioGRID) [PMID 35562734, 35831314].
VCP interacts with PSMA6 (BioGRID) [PMID 19822669, 31536960, 35831314]; PSMA7 (BioGRID) [PMID 21988832, 35562734, 35831314]; PSMB1 (IntAct/BioGRID) [PMID 17948026, 35831314]; PSMB2 (BioGRID) [PMID 35831314]; PSMB3 (BioGRID) [PMID 35831314]; PSMB4 (BioGRID) [PMID 35831314]; PSMB5 (IntAct/BioGRID) [PMID 17948026, 35831314]; PSMB6 (BioGRID) [PMID 35562734, 35831314]; PSMB7 (BioGRID) [PMID 35831314]; PSMB8 (BioGRID) [PMID 35831314]; PSMC1 (IntAct/BioGRID/HPRD) [PMID 9452483, 32814053, 35831314]; PSMC2 (BioGRID) [PMID 35831314]; PSMC3 (BioGRID) [PMID 35831314]; PSMC4 (BioGRID) [PMID 23443559, 29599191, 35271311, 35831314]; PSMC5 (BioGRID) [PMID 26337389, 35831314]; PSMC6 (BioGRID) [PMID 35831314]; PSMD1 (BioGRID) [PMID 29540532, 35831314]; PSMD10 (BioGRID) [PMID 35831314]; PSMD11 (BioGRID) [PMID 35831314]; PSMD12 (BioGRID) [PMID 35271311, 35831314]; PSMD13 (BioGRID) [PMID 35562734, 35831314]; PSMD14 (BioGRID) [PMID 35530310, 35562734, 35831314]; PSMD2 (BioGRID) [PMID 35271311, 35831314]; PSMD3 (BioGRID) [PMID 35271311, 35831314]; PSMD4 (BioGRID) [PMID 15362974, 24196352, 27114451, 35831314].
VCP interacts with PSMD6 (BioGRID) [PMID 32025036, 35831314]; PSMD7 (BioGRID) [PMID 35831314]; PSMD8 (BioGRID) [PMID 35831314]; PSMF1 (BioGRID) [PMID 29540532]; PSPC1 (BioGRID) [PMID 29540532]; PTBP1 (BioGRID) [PMID 35562734]; PTCRA (BioGRID) [PMID 22795130]; PTDSS1 (BioGRID) [PMID 35271311]; PTGES3 (BioGRID) [PMID 26344197, 35562734]; PTGS2 (BioGRID) [PMID 24089527]; PTP4A2 (BioGRID) [PMID 36300783]; PTPN11 (BioGRID) [PMID 29599191]; PTPN22 (IntAct/BioGRID) [PMID 16461343]; PTPN23 (BioGRID) [PMID 23383273, 29540532]; PTPN3 (IntAct/BioGRID/HPRD) [PMID 10364224, 11087817]; PTPN9 (BioGRID) [PMID 23383273, 28675297]; PTPRA (BioGRID) [PMID 28675297]; PTPRH (BioGRID) [PMID 28675297]; PTPRM (BioGRID) [PMID 28675297]; PTPRO (BioGRID) [PMID 23533167, 28675297]; PTPRU (BioGRID) [PMID 28675297]; PXMP2 (BioGRID) [PMID 34079125]; PYCR2 (BioGRID) [PMID 35271311, 35562734]; PYGB (BioGRID) [PMID 35562734]; RAB10 (BioGRID) [PMID 23383273].
VCP interacts with RAB11A (BioGRID) [PMID 35562734]; RAB11B (BioGRID) [PMID 23383273, 26344197]; RAB14 (BioGRID) [PMID 23383273]; RAB2A (BioGRID) [PMID 35562734]; RAB3GAP1 (BioGRID) [PMID 23383273]; RAB3GAP2 (BioGRID) [PMID 23383273, 35831314]; RAB5C (BioGRID) [PMID 35562734]; RAB5IF (BioGRID) [PMID 31536960]; RAB7A (BioGRID) [PMID 23383273, 35562734]; RABGAP1 (BioGRID) [PMID 23383273]; RAC1 (BioGRID) [PMID 31871319]; RAC2 (BioGRID) [PMID 31871319]; RAC3 (BioGRID) [PMID 35562734]; RAD23A (BioGRID) [PMID 22970133]; RAD23B (BioGRID) [PMID 27114451]; RAD50 (BioGRID) [PMID 34038735]; RAE1 (BioGRID) [PMID 35271311]; RAF1 (IntAct/BioGRID) [PMID 23383273, 36244648, 37045861]; RAN (BioGRID) [PMID 35562734]; RANBP1 (BioGRID) [PMID 35562734]; RANBP2 (BioGRID) [PMID 26344197]; RARA (BioGRID) [PMID 23402259, 31700049, 35562734]; RARS1 (BioGRID) [PMID 35562734]; RB1CC1 (BioGRID) [PMID 34226595]; RBBP4 (BioGRID) [PMID 22939629, 35831314].
VCP interacts with RBFOX2 (BioGRID) [PMID 23383273]; RBM23 (BioGRID) [PMID 23383273]; RBM25 (BioGRID) [PMID 29540532, 35831314]; RBM39 (BioGRID) [PMID 28302793]; RBM4 (BioGRID) [PMID 29599191]; RBM8A (BioGRID) [PMID 29599191]; RC3H1 (BioGRID) [PMID 30209976]; RCN1 (BioGRID) [PMID 26344197]; RCN2 (BioGRID) [PMID 31536960]; RCOR1 (BioGRID) [PMID 35831314]; RDX (BioGRID) [PMID 26344197]; RECQL4 (BioGRID) [PMID 29229926]; RELCH (BioGRID) [PMID 23383273]; RFC3 (BioGRID) [PMID 23383273]; RFC5 (BioGRID) [PMID 23383273]; RFFL (BioGRID) [PMID 30401747]; RHBDD1 (BioGRID) [PMID 27407164, 31177093, 36857408]; RHBDL3 (BioGRID) [PMID 22795130]; RHOA (BioGRID) [PMID 29540532, 31871319]; RHOB (BioGRID) [PMID 31871319]; RHOBTB1 (BioGRID) [PMID 31871319]; RHOC (BioGRID) [PMID 31871319]; RHOD (BioGRID) [PMID 31871319]; RHOF (BioGRID) [PMID 31871319]; RHOH (BioGRID) [PMID 31871319].
VCP interacts with RIF1 (BioGRID) [PMID 23383273]; RIN3 (IntAct/BioGRID) [PMID 32552912]; RIPK4 (IntAct/BioGRID) [PMID 33961781, 35914814]; RND2 (BioGRID) [PMID 31871319]; RNF103 (BioGRID/HPRD) [PMID 18675248]; RNF11 (BioGRID) [PMID 31985874]; RNF115 (IntAct/BioGRID) [PMID 27762274, 32814053]; RNF126 (BioGRID) [PMID 23383273]; RNF185 (BioGRID) [PMID 29599191]; RNF19A (BioGRID/HPRD) [PMID 15456787, 16513638]; RNF2 (BioGRID) [PMID 23383273, 24457600]; RNF31 (BioGRID) [PMID 24726323, 24726327, 27545878]; RNF4 (BioGRID) [PMID 29180619]; RNF7 (BioGRID) [PMID 23383273]; RNF8 (IntAct/BioGRID) [PMID 25416956]; RNH1 (BioGRID) [PMID 35562734]; RNMT (BioGRID) [PMID 29599191]; RP9 (BioGRID) [PMID 36300783]; RPA2 (BioGRID) [PMID 28575658]; RPL10 (BioGRID) [PMID 35562734]; RPL12 (BioGRID) [PMID 35562734]; RPL13 (BioGRID) [PMID 23443559, 35562734, 36300783]; RPL13A (BioGRID) [PMID 35562734]; RPL17 (BioGRID) [PMID 35562734]; RPL18 (BioGRID) [PMID 35562734].
VCP interacts with RPL18A (BioGRID) [PMID 23443559, 35562734]; RPL19 (BioGRID) [PMID 35562734]; RPL22 (BioGRID) [PMID 23443559]; RPL23 (BioGRID) [PMID 23443559, 36300783]; RPL24 (BioGRID) [PMID 23443559, 35562734]; RPL27A (BioGRID) [PMID 35562734]; RPL29 (BioGRID) [PMID 29540532]; RPL3 (BioGRID) [PMID 35562734]; RPL30 (BioGRID) [PMID 23443559]; RPL35 (BioGRID) [PMID 35562734]; RPL38 (BioGRID) [PMID 36300783]; RPL6 (BioGRID) [PMID 23383273, 35562734]; RPL7 (BioGRID) [PMID 35562734]; RPL7L1 (BioGRID) [PMID 29540532]; RPL8 (BioGRID) [PMID 35562734]; RPL9 (IntAct/BioGRID) [PMID 25416956, 32296183, 35562734]; RPL9P7 (IntAct/BioGRID) [PMID 25416956, 32296183, 35562734]; RPL9P8 (IntAct/BioGRID) [PMID 25416956, 32296183, 35562734]; RPLP0 (BioGRID) [PMID 35562734]; RPLP2 (BioGRID) [PMID 35562734]; RPN1 (IntAct/BioGRID) [PMID 23383273, 28877994, 35562734]; RPN2 (BioGRID) [PMID 26344197]; RPRD1B (IntAct) [PMID 28877994]; RPS10 (BioGRID) [PMID 35562734]; RPS11 (BioGRID) [PMID 23443559, 35562734].
VCP interacts with RPS13 (BioGRID) [PMID 23383273, 35562734]; RPS18 (BioGRID) [PMID 35562734]; RPS19 (BioGRID) [PMID 35831314]; RPS25 (BioGRID) [PMID 23443559, 35562734]; RPS27A (DIP/BioGRID) [PMID 22466964, 29540532, 35271311, 35562734, 36300783]; RPS27L (BioGRID) [PMID 29540532]; RPS3 (BioGRID) [PMID 23443559, 35562734]; RPS3A (BioGRID) [PMID 23443559, 35562734, 35831314]; RPS4X (BioGRID) [PMID 23443559, 35562734]; RPS6 (BioGRID) [PMID 23443559]; RPS6KA1 (IntAct/BioGRID) [PMID 21900206]; RPS7 (BioGRID) [PMID 35562734]; RPS8 (BioGRID) [PMID 23443559, 35562734]; RPS9 (BioGRID) [PMID 23383273, 23443559]; RPSA (IntAct) [PMID 28877994]; RRBP1 (IntAct/BioGRID) [PMID 23443559, 28877994]; RRM2 (BioGRID) [PMID 29540532]; RRP12 (BioGRID) [PMID 23383273]; RSPRY1 (IntAct) [PMID 28877994]; RSU1 (BioGRID) [PMID 23383273]; RTN4 (BioGRID) [PMID 35562734]; RUVBL1 (BioGRID) [PMID 35562734, 35831314]; RUVBL2 (BioGRID) [PMID 23443559]; RXRA (BioGRID) [PMID 31700049]; RXRB (IntAct) [PMID 20195357].
VCP interacts with RYR3 (BioGRID) [PMID 29599191]; SAFB (IntAct) [PMID 28877994]; SAMHD1 (BioGRID) [PMID 35562734]; SAP18 (BioGRID) [PMID 23383273]; SAR1B (BioGRID) [PMID 35271311]; SCAMP3 (BioGRID) [PMID 35562734]; SCD (BioGRID) [PMID 16723740, 26344197]; SCFD1 (BioGRID) [PMID 23383273]; SCHIP1 (IntAct) [PMID 20195357]; SDC3 (BioGRID) [PMID 28675297]; SDC4 (IntAct) [PMID 28877994]; SDF2L1 (BioGRID) [PMID 29599191]; SEC13 (IntAct/BioGRID) [PMID 28877994, 29540532]; SEC16A (BioGRID) [PMID 23383273]; SEC22B (BioGRID) [PMID 23383273]; SEC23A (IntAct) [PMID 28877994]; SEC23B (IntAct) [PMID 28877994]; SEC24C (IntAct) [PMID 28877994]; SEC24D (BioGRID) [PMID 29540532]; SEC31A (BioGRID) [PMID 29540532]; SEH1L (IntAct) [PMID 28877994]; SEL1L (BioGRID) [PMID 29599191]; SELENOK (BioGRID) [PMID 26504085, 29540532, 29599191]; SELENOS (IntAct/BioGRID/HPRD) [PMID 15215856, 16289116, 17872946, 18199748, 21832065, 22119785 and 8 more]; SEM1 (IntAct/BioGRID) [PMID 24811749, 35271311].
VCP interacts with SEMA7A (IntAct) [PMID 28877994]; SENP3 (BioGRID) [PMID 26511642]; SEPHS1 (IntAct) [PMID 28877994]; SEPTIN2 (IntAct) [PMID 28877994]; SEPTIN7 (IntAct/BioGRID) [PMID 28877994, 35562734]; SEPTIN9 (BioGRID) [PMID 35562734]; SERBP1 (BioGRID) [PMID 35562734]; SERPINA1 (BioGRID) [PMID 21135095, 28301499]; SERPINB1 (BioGRID) [PMID 35562734]; SERPINH1 (IntAct/BioGRID) [PMID 28877994, 35562734]; SESN2 (BioGRID) [PMID 23383273]; SET (IntAct/BioGRID) [PMID 28877994, 35562734]; SETD1A (IntAct) [PMID 28877994]; SF1 (IntAct) [PMID 28877994]; SFN (BioGRID) [PMID 35562734]; SFPQ (IntAct/BioGRID) [PMID 28877994, 35562734]; SFTPC (BioGRID) [PMID 19815549]; SGF29 (IntAct) [PMID 28877994]; SGK1 (IntAct/BioGRID) [PMID 17353931]; SGTA (IntAct) [PMID 28877994]; SH2D1A (BioGRID) [PMID 19570996]; SH2D2A (IntAct/BioGRID) [PMID 15752563]; SH3GL1 (IntAct) [PMID 28877994]; SH3KBP1 (IntAct) [PMID 28877994]; SHKBP1 (IntAct) [PMID 28877994].
VCP interacts with SHMT2 (BioGRID) [PMID 31536960]; SHOC2 (BioGRID) [PMID 34553755]; SIK2 (IntAct/BioGRID/HPRD) [PMID 16306228, 24129571, 24841198, 32814053]; SIPA1L3 (IntAct) [PMID 28877994]; SIRT7 (BioGRID) [PMID 22586326]; SKP1 (BioGRID) [PMID 23383273, 23443559]; SLBP (IntAct) [PMID 28877994]; SLC15A3 (IntAct/BioGRID) [PMID 30833792]; SLC16A11 (IntAct) [PMID 28666119]; SLC17A2 (IntAct/BioGRID) [PMID 28514442]; SLC25A13 (BioGRID) [PMID 31536960]; SLC25A24 (BioGRID) [PMID 31536960]; SLC25A3 (BioGRID) [PMID 26344197]; SLC25A46 (BioGRID) [PMID 28057766]; SLC25A5 (BioGRID) [PMID 35562734, 36300783]; SLC25A6 (BioGRID) [PMID 35562734]; SLC3A2 (BioGRID) [PMID 23383273, 35562734]; SLC43A3 (IntAct/BioGRID) [PMID 27762274, 32814053]; SLC5A5 (BioGRID) [PMID 31672844]; SLFN11 (BioGRID) [PMID 33863777]; SLIRP (BioGRID) [PMID 23443559]; SLX4 (BioGRID) [PMID 22902628]; SMARCA4 (BioGRID) [PMID 35831314]; SMARCA5 (BioGRID) [PMID 23383273]; SMARCC1 (BioGRID) [PMID 23383273, 35831314].
VCP interacts with SMARCC2 (BioGRID) [PMID 35831314]; SMDT1 (BioGRID) [PMID 31536960]; SMN1 (IntAct) [PMID 28877994]; SMN2 (IntAct) [PMID 28877994]; SMTN (IntAct) [PMID 28877994]; SMURF1 (BioGRID) [PMID 23184937, 30335548]; SNAP25 (IntAct) [PMID 30610939]; SND1 (BioGRID) [PMID 31536960]; SNRNP35 (IntAct) [PMID 32814053]; SNRNP40 (BioGRID) [PMID 37689310]; SNRNP70 (IntAct/BioGRID) [PMID 28877994, 35831314]; SNRPD1 (BioGRID) [PMID 29540532]; SNTB2 (BioGRID) [PMID 29599191]; SNU13 (BioGRID) [PMID 29540532]; SNW1 (IntAct) [PMID 28877994]; SNX3 (BioGRID) [PMID 23383273]; SNX9 (IntAct) [PMID 28877994]; SOD1 (IntAct/BioGRID) [PMID 29128334, 35562734]; SON (BioGRID) [PMID 23383273]; SORBS1 (IntAct) [PMID 28877994]; SORBS2 (IntAct) [PMID 28877994]; SORD (BioGRID) [PMID 29540532]; SPAG9 (BioGRID) [PMID 29540532, 35831314]; SPAST (BioGRID) [PMID 23383273]; SPC24 (BioGRID) [PMID 23383273].
VCP interacts with SPINT1 (IntAct) [PMID 28877994]; SPRTN (BioGRID) [PMID 22902628, 23042605, 23042607, 31477623, 33558481, 33567341 and 1 more]; SPRYD3 (BioGRID) [PMID 35271311]; SPTAN1 (IntAct/BioGRID) [PMID 23443559, 28877994]; SPTBN1 (IntAct/BioGRID) [PMID 28877994, 35562734]; SQSTM1 (IntAct/BioGRID) [PMID 28877994, 29941173, 33545068]; SRC (IntAct) [PMID 28877994]; SRRM2 (IntAct/BioGRID) [PMID 16159877, 28877994]; SRRT (IntAct) [PMID 28877994]; SRSF11 (BioGRID) [PMID 23383273]; SRSF3 (BioGRID) [PMID 23383273]; SSR1 (IntAct) [PMID 28877994]; ST13 (BioGRID) [PMID 23383273]; STAG2 (BioGRID) [PMID 23383273]; STAM2 (BioGRID) [PMID 22863883]; STAT1 (BioGRID) [PMID 23383273]; STIM1 (BioGRID) [PMID 29540532]; STIP1 (BioGRID) [PMID 26344197, 29540532, 33239621, 35562734]; STK3 (BioGRID) [PMID 29540532]; STMN1 (BioGRID) [PMID 23383273]; STOML2 (IntAct) [PMID 28877994]; STON2 (IntAct) [PMID 28877994]; STRAP (BioGRID) [PMID 35562734]; STT3A (IntAct) [PMID 32814053]; STUB1 (BioGRID) [PMID 16621797, 24100225].
VCP interacts with STX5 (HPRD) [PMID 12473691]; STYXL1 (BioGRID) [PMID 28675297]; SUCLG2 (BioGRID) [PMID 35562734]; SUMF2 (BioGRID) [PMID 29599191]; SUMO1 (BioGRID) [PMID 23383273]; SUMO2 (BioGRID) [PMID 23383273]; SUN2 (BioGRID) [PMID 36318477]; SUPT16H (BioGRID) [PMID 23383273]; SUPT6H (BioGRID) [PMID 23443559]; SUZ12 (BioGRID) [PMID 24457600]; SVIP (BioGRID) [PMID 17872946, 21909394, 21914798, 24100225, 35271311]; SYF2 (IntAct/BioGRID) [PMID 26496610]; SYMPK (BioGRID) [PMID 23443559]; SYN3 (BioGRID) [PMID 29599191]; SYNCRIP (BioGRID) [PMID 35562734]; SYVN1 (IntAct/BioGRID/HPRD) [PMID 16186510, 16289116, 16822850, 17872946, 18656546, 20414249 and 4 more]; TAF1 (BIND) [PMID 12808131]; TAF6L (BioGRID) [PMID 23383273]; TAGLN2 (BioGRID) [PMID 35562734]; TALDO1 (BioGRID) [PMID 35562734]; TAP2 (BioGRID) [PMID 35961308]; TARDBP (BioGRID) [PMID 19237541, 20020773]; TAX1BP1 (BioGRID) [PMID 23383273]; TBC1D10B (BioGRID) [PMID 23383273]; TBC1D9B (BioGRID) [PMID 23383273].
VCP interacts with TBCD (BioGRID) [PMID 29540532]; TCP1 (BioGRID) [PMID 23383273]; TDP1 (BioGRID) [PMID 26344197]; TELO2 (BioGRID) [PMID 23383273]; TERF2 (BioGRID) [PMID 23383273]; TES (BioGRID) [PMID 35562734]; TEX101 (IntAct/BioGRID) [PMID 30097533]; TFCP2 (BioGRID) [PMID 31501420]; TFE3 (IntAct) [PMID 17353931]; TFRC (BioGRID) [PMID 35562734]; TGFBR2 (BioGRID) [PMID 28443643]; TGOLN2 (BioGRID) [PMID 35696571]; THAP12 (BioGRID) [PMID 29599191]; THRAP3 (BioGRID) [PMID 35831314]; TIMM23 (BioGRID) [PMID 29540532]; TIMM44 (BioGRID) [PMID 23443559]; TKT (BioGRID) [PMID 26344197]; TLE3 (BioGRID) [PMID 28689657, 29540532]; TMED10 (BioGRID) [PMID 23383273, 35562734]; TMED7 (BioGRID) [PMID 29599191]; TMEM129 (BioGRID) [PMID 24807418]; TMEM200C (BioGRID) [PMID 29599191]; TMEM201 (BioGRID) [PMID 29540532]; TMEM33 (BioGRID) [PMID 23383273]; TMEM41B (BioGRID) [PMID 30352685].
VCP interacts with TMPO (BioGRID) [PMID 28902428]; TMPRSS13 (BioGRID) [PMID 23443559]; TMUB1 (BioGRID) [PMID 35961308]; TNFRSF14 (IntAct) [PMID 17353931]; TNIP2 (BioGRID) [PMID 27609421]; TNKS1BP1 (BioGRID) [PMID 23383273]; TNPO1 (BioGRID) [PMID 35831314]; TNPO2 (BioGRID) [PMID 35831314]; TNPO3 (BioGRID) [PMID 23383273]; TNRC6B (BioGRID) [PMID 36300783]; TNS3 (BioGRID) [PMID 28675297]; TOM1 (BioGRID) [PMID 23383273]; TOM1L1 (IntAct/BioGRID) [PMID 21900206]; TOMM34 (BioGRID/HPRD) [PMID 11913976]; TOP1 (BioGRID) [PMID 23383273]; TP53 (BioGRID) [PMID 23383273, 23443559, 29540532, 29653964, 32807901, 35831314]; TP53BP1 (IntAct/BioGRID) [PMID 23383273, 29656893, 34144977]; TP63 (IntAct/BioGRID) [PMID 20085233]; TPD52L2 (BioGRID) [PMID 23443559, 35562734]; TPI1 (BioGRID) [PMID 35562734]; TPM2 (BioGRID) [PMID 35562734]; TPM3P4 (BioGRID) [PMID 23383273]; TPP1 (BioGRID) [PMID 31536960]; TPTE (BioGRID) [PMID 28675297]; TPTE2 (BioGRID) [PMID 28675297].
VCP interacts with TRA (BioGRID) [PMID 21636303, 29655804]; TRAF6 (IntAct/BioGRID) [PMID 14743216, 17353931]; TRIM13 (BioGRID) [PMID 17314412]; TRIM21 (BioGRID) [PMID 23383273, 35562734]; TRIM25 (BioGRID) [PMID 23383273, 29117863]; TRIM28 (BioGRID) [PMID 35562734]; TRIM33 (BioGRID) [PMID 31753913, 36261009]; TRIM54 (IntAct/BioGRID) [PMID 31391242]; TRIM67 (BioGRID) [PMID 33378226, 36215168]; TRIM9 (BioGRID) [PMID 33378226]; TRIP10 (BioGRID) [PMID 35831314]; TRIP12 (BioGRID) [PMID 23383273]; TRIP13 (BioGRID) [PMID 35562734]; TRIP6 (BioGRID) [PMID 29540532]; TSG101 (BioGRID) [PMID 23383273, 29540532]; TSR1 (BioGRID) [PMID 35831314]; TTC4 (BioGRID) [PMID 23383273]; TTK (BioGRID) [PMID 23383273]; TTR (BioGRID) [PMID 26565908]; TUBA1A (IntAct) [PMID 27291054]; TUBA1B (BioGRID) [PMID 35831314, 36300783]; TUBA1C (BioGRID) [PMID 23443559, 35562734, 36300783]; TUBA4A (BioGRID) [PMID 35562734]; TUBB (BioGRID) [PMID 23443559, 26344197, 35562734, 36300783]; TUBB2A (BioGRID) [PMID 35562734].
VCP interacts with TUBB2B (BioGRID) [PMID 26344197, 35831314]; TUBB3 (IntAct/BioGRID) [PMID 26344197, 27291054, 35562734]; TUBB4B (BioGRID) [PMID 23443559, 26344197, 35562734]; TUBGCP2 (BioGRID) [PMID 23383273]; TUFM (BioGRID) [PMID 31536960]; TXN2 (BioGRID) [PMID 22939629]; TXNDC5 (BioGRID) [PMID 22939629, 35562734]; TXNRD1 (BioGRID) [PMID 35562734]; U2AF2 (BioGRID) [PMID 26641092]; UBA1 (BioGRID) [PMID 35562734]; UBA2 (BioGRID) [PMID 35562734]; UBA5 (BioGRID) [PMID 23383273]; UBA52 (DIP/BioGRID) [PMID 22466964, 29540532, 35271311, 35562734]; UBAC2 (BioGRID) [PMID 29599191, 31073040, 35271311]; UBASH3A (BioGRID) [PMID 31659016]; UBB (IntAct/DIP/BioGRID) [PMID 16525503, 22466964, 23383273, 23443559, 29540532, 35271311 and 1 more]; UBBP4 (BioGRID) [PMID 36300783]; UBC (IntAct/DIP/BioGRID) [PMID 11483959, 16196087, 16822850, 17550899, 18775313, 22466964 and 9 more]; UBE2D1 (IntAct/BioGRID) [PMID 27762274, 32814053]; UBE2J1 (BioGRID) [PMID 20435896, 29540532]; UBE2M (BioGRID) [PMID 23383273, 28581483]; UBE2S (BioGRID) [PMID 23383273]; UBE2V1 (BioGRID) [PMID 35562734]; UBE4A (BioGRID/HPRD) [PMID 15189447, 29540532, 35271311]; UBE4B (IntAct/DIP/BioGRID/HPRD) [PMID 12504083, 14749733, 18022694, 18775313, 19175675, 20414249 and 7 more].
VCP interacts with UBL4A (BioGRID) [PMID 21636303, 23246001]; UBL7 (IntAct/BioGRID) [PMID 28514442, 33961781]; UBOX5 (IntAct/BioGRID/HPRD) [PMID 15189447, 25416956, 32296183]; UBQLN1 (BioGRID) [PMID 19822669, 23383273, 29540532]; UBQLN2 (BioGRID) [PMID 29540532, 30442662]; UBR4 (IntAct/BioGRID) [PMID 18775313, 23383273, 23443559]; UBR5 (IntAct/BioGRID) [PMID 18775313, 23383273]; UBXN1 (IntAct/BioGRID) [PMID 15362974, 18775313, 21135095, 25416956, 26389662, 27785701 and 2 more]; UBXN10 (IntAct/BioGRID) [PMID 18775313, 26389662, 29997244]; UBXN11 (IntAct/BioGRID) [PMID 18775313, 29997244, 33058883]; UBXN2A (IntAct/BioGRID) [PMID 18775313, 21900206, 23443559, 26389662, 27762274, 28514442 and 8 more]; UBXN2B (IntAct/BioGRID/HPRD) [PMID 17141156, 18775313, 25416956, 25775548, 26186194, 26389662 and 8 more]; UBXN4 (IntAct/BioGRID) [PMID 16968747, 18775313, 19822669, 25078495, 26389662, 29540532 and 2 more]; UBXN6 (IntAct/BioGRID/HPRD) [PMID 16807242, 18656546, 18775313, 19174149, 19275885, 21896481 and 22 more]; UBXN7 (IntAct/DIP/BioGRID) [PMID 18775313, 22466964, 26389662, 28274878, 29540532, 29599191 and 2 more]; UBXN8 (IntAct/BioGRID) [PMID 18775313, 21949850, 25078495, 26389662, 29997244, 35271311]; UCHL5 (BioGRID) [PMID 34761751]; UFD1 (IntAct/DIP/BioGRID/HPRD) [PMID 15371428, 16234241, 16525503, 16822850, 17872946, 18199748 and 24 more]; UGDH (BioGRID) [PMID 35562734]; UGP2 (BioGRID) [PMID 35562734]; UGT1A10 (BioGRID) [PMID 35562734]; ULK3 (BioGRID) [PMID 23383273]; UNC93B1 (IntAct/BioGRID) [PMID 30833792]; UQCRC1 (BioGRID) [PMID 31536960, 35562734]; UQCRC2 (BioGRID) [PMID 31536960, 35562734].
VCP interacts with UQCRH (BioGRID) [PMID 31536960]; UROD (BioGRID) [PMID 29540532]; USO1 (BioGRID) [PMID 29540532]; USP10 (BioGRID) [PMID 23383273]; USP11 (BioGRID) [PMID 33567341, 36490346]; USP13 (BioGRID) [PMID 24424410]; USP14 (BioGRID) [PMID 29540532, 31740976, 35562734]; USP15 (BioGRID) [PMID 34583995, 35831314]; USP7 (BioGRID) [PMID 31775559]; VAMP2 (IntAct/BioGRID) [PMID 27762274, 32814053]; VANGL1 (BioGRID) [PMID 33990333]; VANGL2 (BioGRID) [PMID 33990333]; VAPA (BioGRID) [PMID 24885147, 35271311, 35562734]; VAPB (BioGRID) [PMID 24885147]; VASP (BioGRID) [PMID 29540532, 35562734]; VBP1 (BioGRID) [PMID 23964080]; VCAM1 (IntAct/BioGRID) [PMID 19738201, 22623428, 26337389]; VCF1 (IntAct/BioGRID) [PMID 23443559, 25416956, 26496610, 28514442, 29599191, 32296183 and 3 more]; VCL (BioGRID) [PMID 23383273, 29540532]; VCPIP1 (IntAct/BioGRID/HPRD) [PMID 12473691, 18775313, 19615732, 21811234, 23500464, 24163436 and 5 more]; VCPKMT (IntAct/BioGRID) [PMID 23349634, 28514442, 29599191, 33961781]; VDAC2 (BioGRID) [PMID 31536960]; VIL1 (BioGRID) [PMID 23383273]; VIM (BioGRID) [PMID 23383273, 36300783]; VIRMA (BioGRID) [PMID 29395067, 29507755].
VCP interacts with VPS13D (BioGRID) [PMID 34133214]; VPS18 (IntAct/BioGRID) [PMID 26496610]; VPS37B (BioGRID) [PMID 29540532]; VPS4B (BioGRID) [PMID 29540532]; VPS50 (BioGRID) [PMID 23383273]; VPS53 (BioGRID) [PMID 23383273]; VTCN1 (BioGRID) [PMID 32938586]; WAC (BioGRID) [PMID 21811234]; WAPL (BioGRID) [PMID 23383273]; WBP2 (BioGRID) [PMID 29599191]; WDR1 (BioGRID) [PMID 35562734]; WDR20 (BioGRID) [PMID 29655804]; WDR43 (BioGRID) [PMID 23383273]; WDR5 (BioGRID) [PMID 33022573]; WDR77 (BioGRID) [PMID 28977470]; WDR82 (BioGRID) [PMID 23383273]; WIPI2 (BioGRID) [PMID 29540532, 35389758]; WLS (BioGRID) [PMID 29599191]; WNK1 (BioGRID) [PMID 23383273]; WRAP73 (IntAct/BioGRID) [PMID 17353931]; WRN (IntAct/BioGRID/HPRD) [PMID 12937274, 15037256]; WRNIP1 (BioGRID) [PMID 23383273]; WSB2 (BioGRID) [PMID 37689310]; XAF1 (IntAct/BioGRID) [PMID 32296183]; XRCC5 (BioGRID) [PMID 35562734].
VCP interacts with XRCC6 (BioGRID) [PMID 35562734]; YAP1 (BioGRID) [PMID 25796446, 27684187, 31501420]; YARS1 (BioGRID) [PMID 35562734]; YBX1 (BioGRID) [PMID 29540532, 36300783]; YOD1 (IntAct/BioGRID) [PMID 19818707, 24417208, 27753622, 28244869, 32296183]; YWHAB (BioGRID) [PMID 23383273]; YWHAE (BioGRID) [PMID 23383273, 36300783]; YWHAG (BioGRID) [PMID 23383273, 35562734]; YWHAH (BioGRID) [PMID 23383273]; YWHAQ (BioGRID) [PMID 23383273]; YWHAZ (IntAct/BioGRID) [PMID 15161933, 21988832, 23383273, 35562734, 36300783]; ZBTB18 (IntAct) [PMID 35800763]; ZBTB25 (IntAct/BioGRID) [PMID 32296183]; ZFAND1 (BioGRID) [PMID 29804830, 34739333]; ZFAND2B (BioGRID) [PMID 24160817, 26337389]; ZFR (BioGRID) [PMID 23383273]; ZNF326 (BioGRID) [PMID 23383273]; ZNF488 (BioGRID) [PMID 35562734]; ZNF598 (BioGRID) [PMID 28685749]; ZNF74 (BioGRID) [PMID 29599191]; ZNF778 (IntAct/BioGRID) [PMID 26496610]; ZRANB1 (BioGRID) [PMID 35944360].
VCP is in a complex with ACTG1 (CORUM) [PMID 9463375]; AMFR (IntAct/CORUM) [PMID 14681455, 16275660, 17872946, 19818707, 28819009, 35386193 and 1 more]; BRCA1 (CORUM) [PMID 10855792]; CANX (CORUM) [PMID 22016385]; CLTC (CORUM) [PMID 9463375]; DDOST (CORUM) [PMID 22016385]; DERL1 (CORUM) [PMID 15215856, 16186509, 17872946, 22016385]; DERL2 (CORUM) [PMID 16186509, 22016385]; FAF1 (IntAct) [PMID 11740563, 12847084, 14681455, 17202270, 21645854, 21739474 and 5 more]; FAF2 (IntAct) [PMID 14681455, 22232657, 28819009, 35408984, 36825201]; HSPA8 (CORUM) [PMID 9463375]; MYOD1 (IntAct) [PMID 14681455, 19818707, 28819009, 36825201]; NPLOC4 (IntAct) [PMID 10811609, 11740563, 12847084, 14681455, 17202270, 18775313 and 10 more]; NSFL1C (IntAct) [PMID 14681455, 18208387, 21914798, 28819009]; PFN1 (CORUM) [PMID 9463375]; PLAA (IntAct) [PMID 14681455, 19887378, 28819009, 36825201]; RPN1 (CORUM) [PMID 22016385]; RPN2 (CORUM) [PMID 22016385]; SEC61B (CORUM) [PMID 15215856]; SEL1L (CORUM) [PMID 16186509]; SELENOK (CORUM) [PMID 22016385]; SELENOS (CORUM) [PMID 15215856, 16186509, 22016385]; STT3A (CORUM) [PMID 22016385]; SVIP (CORUM) [PMID 17872946]; SYVN1 (CORUM) [PMID 16186509].
VCP is in a complex with TUBB2B (CORUM) [PMID 9463375]; UBQLN1 (CORUM) [PMID 19822669]; UBXN1 (IntAct) [PMID 14681455, 18775313, 33712450, 36825201]; UBXN2A (IntAct) [PMID 14681455, 28819009, 33058883, 36825201, 37264685]; UBXN2B (IntAct) [PMID 14681455, 28819009, 33058883, 36825201, 37264685]; UBXN4 (CORUM) [PMID 19822669]; UBXN6 (IntAct) [PMID 14681455, 19818707, 28819009, 30120381, 31847414, 36825201]; UBXN7 (IntAct) [PMID 14681455, 22466964, 28274878, 36329031, 36825201]; UFD1 (IntAct/CORUM) [PMID 10811609, 11740563, 12847084, 14681455, 15215856, 17202270 and 11 more]; VCPIP1 (IntAct) [PMID 2173386, 14681455, 19818707, 24163436, 28819009, 36825201].